# tricuspid valve formation

Organism: Sus scrofa
Source: Gene Ontology annotations
Aspect: biological process
Evidence codes: IEA electronic annotation

The developmental process pertaining to the initial formation of the tricuspid valve from unspecified parts. This process begins with the specific processes that contribute to the appearance of the discrete structure and ends when the structural rudiment is recognizable.

Genes annotated directly (1):
- ZFPM1 (zinc finger protein, FOG family member 1): involved in, IEA

Identifier: GO:0003195
Parent terms: is a atrioventricular valve formation; part of tricuspid valve morphogenesis
